ERAL1 (Homo sapiens): relations recorded in curated interaction databases

ERAL1 interacts with A2M (IntAct) [PMID 32814053]; AARS2 (BioGRID) [PMID 34079125]; ABT1 (BioGRID) [PMID 33961781]; ACAD9 (BioGRID) [PMID 22939629, 32877691]; AHCY (IntAct) [PMID 28877994]; AIFM1 (IntAct/BioGRID) [PMID 29568061, 34079125]; ALOX15B (BioGRID) [PMID 22939629]; ALYREF (IntAct/BioGRID) [PMID 30833792]; ANKFY1 (IntAct/BioGRID) [PMID 26496610]; ANLN (BioGRID) [PMID 31586073]; APOBEC3D (BioGRID) [PMID 33961781]; ATAD3A (IntAct) [PMID 22453275]; ATF1 (BioGRID) [PMID 25192599]; ATP5F1B (IntAct) [PMID 28892042]; ATPAF1 (IntAct/BioGRID) [PMID 26186194, 28514442, 33961781]; AUH (BioGRID) [PMID 32877691]; AURKAIP1 (IntAct/BioGRID) [PMID 29568061]; BIRC3 (BioGRID) [PMID 30948266]; BRD7 (BioGRID) [PMID 30940648]; C1QBP (IntAct/BioGRID) [PMID 22904065, 28892042, 32877691]; C8orf82 (BioGRID) [PMID 32877691]; CAND1 (IntAct/BioGRID) [PMID 21145461]; CCDC8 (BioGRID) [PMID 24711643]; CCDC90B (BioGRID) [PMID 32877691]; CCNF (BioGRID) [PMID 36114006].
ERAL1 interacts with CDC5L (IntAct/BioGRID) [PMID 20467437]; CEP44 (IntAct/BioGRID) [PMID 25416956]; CFTR (IntAct) [PMID 36012204]; CHCHD1 (BioGRID) [PMID 32877691]; CISD3 (BioGRID) [PMID 27499296]; CLEC16A (BioGRID) [PMID 36538041]; CLPP (BioGRID) [PMID 31056398, 32628020]; COL1A1 (IntAct/BioGRID) [PMID 26186194, 28514442, 33961781]; COL1A2 (IntAct/BioGRID) [PMID 26186194, 28514442, 33961781]; COL3A1 (IntAct/BioGRID) [PMID 26186194, 28514442, 33961781]; COQ8B (BioGRID) [PMID 27499296]; COQ9 (BioGRID) [PMID 27499296]; COX14 (IntAct/BioGRID) [PMID 29568061]; COX4I1 (BioGRID) [PMID 34079125]; COX8A (BioGRID) [PMID 34079125]; CS (BioGRID) [PMID 32877691, 34079125]; CTDP1 (IntAct/BioGRID) [PMID 31240132]; CTTN (IntAct) [PMID 28877994]; CUL3 (IntAct/BioGRID) [PMID 21145461, 35563538]; DAP3 (IntAct/BioGRID) [PMID 20604745, 33961781]; DDX28 (IntAct/BioGRID) [PMID 28892042, 32877691]; DHX30 (BioGRID) [PMID 32877691]; DLAT (IntAct) [PMID 28892042]; DLD (IntAct) [PMID 28892042]; DLST (IntAct) [PMID 28892042].
ERAL1 interacts with DNAJA3 (BioGRID) [PMID 33957083]; DNAJC28 (BioGRID) [PMID 33957083]; DUSP14 (BioGRID) [PMID 28675297]; ECT2 (BioGRID) [PMID 22990118]; ESR2 (BioGRID) [PMID 29509190]; EXD2 (BioGRID) [PMID 32877691]; EXOSC8 (BioGRID) [PMID 34133714]; FAHD1 (BioGRID) [PMID 33961781]; FAM120A (BioGRID) [PMID 33961781]; FAM50B (BioGRID) [PMID 22939629]; FASTKD2 (IntAct/BioGRID) [PMID 28892042, 32877691]; FASTKD3 (IntAct/BioGRID) [PMID 20869947, 32877691]; FASTKD5 (BioGRID) [PMID 32877691]; FBXO32 (BioGRID) [PMID 33462405]; FBXW7 (BioGRID) [PMID 33658012]; FHIP2B (IntAct) [PMID 34882091]; FOXA3 (IntAct/BioGRID) [PMID 25609649]; FOXS1 (IntAct/BioGRID) [PMID 25609649]; FUS (BioGRID) [PMID 25192599]; FZR1 (BioGRID) [PMID 33306668]; GATD3 (BioGRID) [PMID 32877691]; GFM1 (BioGRID) [PMID 32877691]; GFM2 (BioGRID) [PMID 32877691]; GRHL1 (IntAct) [PMID 35013237]; GRSF1 (BioGRID) [PMID 29395067, 32877691].
ERAL1 interacts with HADHA (IntAct) [PMID 28892042]; HEXIM1 (BioGRID) [PMID 29845934]; HIF1A (BioGRID) [PMID 27320910]; HINT2 (BioGRID) [PMID 32877691]; HNRNPDL (IntAct/BioGRID) [PMID 26186194, 28514442, 33961781]; HSCB (BioGRID) [PMID 33957083]; HSPA5 (IntAct) [PMID 28892042]; HSPA9 (IntAct/BioGRID) [PMID 28892042, 33957083]; HSPD1 (IntAct/BioGRID) [PMID 28892042, 29568061]; HTRA4 (IntAct/BioGRID) [PMID 31470122]; IMMP1L (IntAct/BioGRID) [PMID 31617661]; IMMP2L (IntAct/BioGRID) [PMID 31617661]; KIF14 (BioGRID) [PMID 31586073]; LIN28A (BioGRID) [PMID 33961781]; LRP1 (IntAct/BioGRID) [PMID 28514442]; LRPPRC (IntAct/BioGRID) [PMID 28892042, 32877691]; MAIP1 (BioGRID) [PMID 27499296]; MALSU1 (IntAct) [PMID 28892042]; MAST1 (IntAct/BioGRID) [PMID 32707033]; MCAT (IntAct/BioGRID) [PMID 26186194, 28892042, 33961781]; MCUB (BioGRID) [PMID 32877691]; MCUR1 (BioGRID) [PMID 32877691]; MDH2 (BioGRID) [PMID 32877691]; MEPCE (BioGRID) [PMID 29845934]; METTL15 (BioGRID) [PMID 32877691].
ERAL1 interacts with METTL17 (BioGRID) [PMID 32877691]; MGST3 (IntAct) [PMID 29568061]; MIEF1 (IntAct) [PMID 28892042]; MIR1-1 (BioGRID) [PMID 28431233]; MIR106A (BioGRID) [PMID 28431233]; MIR106B (BioGRID) [PMID 28431233]; MIR107 (BioGRID) [PMID 28431233]; MIR122 (BioGRID) [PMID 28431233]; MIR138-1 (BioGRID) [PMID 28431233]; MIR141 (BioGRID) [PMID 28431233]; MIR145 (BioGRID) [PMID 28431233]; MIR155 (BioGRID) [PMID 28431233]; MIR15A (BioGRID) [PMID 28431233]; MIR15B (BioGRID) [PMID 28431233]; MIR16-1 (BioGRID) [PMID 28431233]; MIR16-2 (BioGRID) [PMID 28431233]; MIR17 (BioGRID) [PMID 28431233]; MIR199A1 (BioGRID) [PMID 28431233]; MIR199A2 (BioGRID) [PMID 28431233]; MIR19A (BioGRID) [PMID 28431233]; MIR19B1 (BioGRID) [PMID 28431233]; MIR200A (BioGRID) [PMID 28431233]; MIR200B (BioGRID) [PMID 28431233]; MIR206 (BioGRID) [PMID 28431233]; MIR20A (BioGRID) [PMID 28431233].
ERAL1 interacts with MIR20B (BioGRID) [PMID 28431233]; MIR21 (BioGRID) [PMID 28431233]; MIR214 (BioGRID) [PMID 28431233]; MIR221 (BioGRID) [PMID 28431233]; MIR29B2 (BioGRID) [PMID 28431233]; MIR34B (BioGRID) [PMID 28431233]; MIR451A (BioGRID) [PMID 28431233]; MIR7-2 (BioGRID) [PMID 28431233]; MIR7-3 (BioGRID) [PMID 28431233]; MIR9-1 (BioGRID) [PMID 28431233]; MIR9-2 (BioGRID) [PMID 28431233]; MIR9-3 (BioGRID) [PMID 28431233]; MIRLET7A1 (BioGRID) [PMID 28431233]; MIRLET7A2 (BioGRID) [PMID 28431233]; MIRLET7A3 (BioGRID) [PMID 28431233]; MIRLET7B (BioGRID) [PMID 28431233]; MIRLET7C (BioGRID) [PMID 28431233]; MIRLET7D (BioGRID) [PMID 28431233]; MIRLET7E (BioGRID) [PMID 28431233]; MIRLET7F1 (BioGRID) [PMID 28431233]; MIRLET7I (BioGRID) [PMID 28431233]; MRM1 (BioGRID) [PMID 29568061]; MRM3 (IntAct) [PMID 28892042]; MRPL11 (BioGRID) [PMID 32877691]; MRPL58 (IntAct/BioGRID) [PMID 20186120, 32877691].
ERAL1 interacts with MRPS10 (BioGRID) [PMID 33961781]; MRPS11 (BioGRID) [PMID 33961781]; MRPS12 (BioGRID) [PMID 32877691]; MRPS15 (BioGRID) [PMID 33961781]; MRPS16 (BioGRID) [PMID 33961781]; MRPS17 (BioGRID) [PMID 33961781]; MRPS18B (BioGRID) [PMID 33961781]; MRPS18C (BioGRID) [PMID 33961781]; MRPS2 (BioGRID) [PMID 26186194, 33961781]; MRPS22 (BioGRID) [PMID 33961781]; MRPS23 (BioGRID) [PMID 33961781]; MRPS24 (BioGRID) [PMID 33961781]; MRPS25 (BioGRID) [PMID 33961781]; MRPS26 (IntAct/BioGRID) [PMID 20604745, 32877691, 33961781]; MRPS27 (BioGRID) [PMID 33961781]; MRPS34 (BioGRID) [PMID 33961781]; MRPS35 (BioGRID) [PMID 33961781]; MRPS5 (BioGRID) [PMID 33961781]; MRPS6 (BioGRID) [PMID 33961781]; MRPS7 (BioGRID) [PMID 33961781]; MRPS9 (BioGRID) [PMID 33961781]; MRRF (BioGRID) [PMID 32877691]; MTERF3 (IntAct/BioGRID) [PMID 28892042, 32877691, 33961781]; MTERF4 (IntAct) [PMID 28892042]; MTFMT (BioGRID) [PMID 32877691].
ERAL1 interacts with MTG2 (IntAct/BioGRID) [PMID 28892042, 32877691]; MTIF2 (BioGRID) [PMID 32877691]; MTIF3 (BioGRID) [PMID 32877691]; MTRES1 (BioGRID) [PMID 32877691]; MTRF1 (BioGRID) [PMID 32877691]; MTRF1L (BioGRID) [PMID 32877691]; MTRFR (BioGRID) [PMID 32877691]; MYC (BioGRID) [PMID 29467282, 35013218]; MYCN (BioGRID) [PMID 35013218]; NAPA (IntAct) [PMID 28877994]; NAPG (IntAct) [PMID 28877994]; NDUFA4 (BioGRID) [PMID 27499296]; NDUFAB1 (IntAct) [PMID 28892042]; NEIL1 (BioGRID) [PMID 33961781]; NFATC2 (BioGRID) [PMID 27637333]; NOA1 (IntAct/BioGRID) [PMID 28892042, 33961781]; NSUN4 (IntAct) [PMID 28892042]; NT5C3A (IntAct/BioGRID) [PMID 30833792]; OGDH (IntAct) [PMID 28892042]; P2RY6 (IntAct/BioGRID) [PMID 30833792]; PARL (IntAct/BioGRID) [PMID 31617661]; PDHA1 (IntAct/BioGRID) [PMID 28892042, 34079125]; PDHB (IntAct) [PMID 28892042]; PDK1 (IntAct/BioGRID) [PMID 28892042, 29568061]; PDK2 (IntAct) [PMID 28892042].
ERAL1 interacts with PDK3 (IntAct) [PMID 28892042]; PHB1 (BioGRID) [PMID 27025967]; PHGDH (IntAct) [PMID 28877994]; PLD6 (BioGRID) [PMID 35007762]; PLEKHA4 (BioGRID) [PMID 31091453]; PLEKHA7 (IntAct) [PMID 28877994]; PMPCA (BioGRID) [PMID 32877691]; PMPCB (BioGRID) [PMID 32877691]; POLRMT (IntAct/BioGRID) [PMID 28892042, 33961781]; PPP1R15A (IntAct) [PMID 29109149]; PRKN (BioGRID) [PMID 35256949]; PRMT8 (BioGRID) [PMID 33961781]; PRORP (BioGRID) [PMID 33961781]; PRR3 (BioGRID) [PMID 33961781]; PTCD1 (IntAct) [PMID 28892042]; PTCD3 (BioGRID) [PMID 33961781]; PTEN (IntAct) [PMID 34591642]; PTK2 (BioGRID) [PMID 34079125]; RAF1 (BioGRID) [PMID 36244648]; RBMS2 (BioGRID) [PMID 33961781]; RECQL4 (BioGRID) [PMID 29229926]; RHOA (BioGRID) [PMID 31871319]; RHOG (BioGRID) [PMID 31871319]; RHOH (BioGRID) [PMID 31871319]; RHOJ (BioGRID) [PMID 31871319].
ERAL1 interacts with RIPK4 (IntAct/BioGRID) [PMID 26972000]; RMND1 (BioGRID) [PMID 32877691]; RPL10 (BioGRID) [PMID 33961781]; RPN1 (IntAct) [PMID 28877994]; RPRD1B (IntAct) [PMID 28877994]; RPSA (IntAct) [PMID 28877994]; RPUSD3 (BioGRID) [PMID 32877691]; RPUSD4 (BioGRID) [PMID 32877691]; RRBP1 (IntAct) [PMID 28877994]; RSPRY1 (IntAct) [PMID 28877994]; SAFB (IntAct) [PMID 28877994]; SDC4 (IntAct) [PMID 28877994]; SEC13 (IntAct) [PMID 28877994]; SEC23A (IntAct) [PMID 28877994]; SEC23B (IntAct) [PMID 28877994]; SEC24C (IntAct) [PMID 28877994]; SEH1L (IntAct) [PMID 28877994]; SEMA7A (IntAct) [PMID 28877994]; SEPHS1 (IntAct) [PMID 28877994]; SEPTIN2 (IntAct) [PMID 28877994]; SEPTIN7 (IntAct) [PMID 28877994]; SERPINH1 (IntAct) [PMID 28877994]; SET (IntAct) [PMID 28877994]; SETD1A (IntAct) [PMID 28877994]; SF1 (IntAct) [PMID 28877994].
ERAL1 interacts with SFPQ (IntAct) [PMID 28877994]; SGF29 (IntAct) [PMID 28877994]; SGTA (IntAct) [PMID 28877994]; SH3GL1 (IntAct) [PMID 28877994]; SH3KBP1 (IntAct) [PMID 28877994]; SHKBP1 (IntAct) [PMID 28877994]; SIPA1L3 (IntAct) [PMID 28877994]; SLBP (IntAct) [PMID 28877994]; SLC25A46 (BioGRID) [PMID 22939629]; SLIRP (IntAct/BioGRID) [PMID 28892042, 32877691]; SMN1 (IntAct) [PMID 28877994, 32814053]; SMN2 (IntAct) [PMID 28877994, 32814053]; SMTN (IntAct) [PMID 28877994]; SNRNP70 (IntAct/BioGRID) [PMID 28877994, 29802200]; SNW1 (IntAct) [PMID 28877994]; SNX9 (IntAct) [PMID 28877994]; SORBS1 (IntAct) [PMID 28877994]; SORBS2 (IntAct) [PMID 28877994]; SOX2 (BioGRID) [PMID 34732716]; SPDL1 (BioGRID) [PMID 30258100]; SPINT1 (IntAct) [PMID 28877994]; SPRTN (BioGRID) [PMID 33567341]; SPTAN1 (IntAct) [PMID 28877994]; SPTBN1 (IntAct) [PMID 28877994]; SQSTM1 (IntAct/BioGRID) [PMID 28877994, 30581152].
ERAL1 interacts with SRC (IntAct) [PMID 28877994]; SRRM2 (IntAct) [PMID 28877994]; SRRT (IntAct) [PMID 28877994]; SRSF4 (BioGRID) [PMID 34133714]; SRSF7 (BioGRID) [PMID 33961781]; SSBP1 (IntAct/BioGRID) [PMID 22453275, 32877691]; SSR1 (IntAct) [PMID 28877994]; SSX2IP (IntAct/BioGRID) [PMID 32296183]; STIP1 (BioGRID) [PMID 33239621]; STOML2 (IntAct) [PMID 28877994]; STON2 (IntAct) [PMID 28877994]; SUPV3L1 (BioGRID) [PMID 33961781]; TACO1 (BioGRID) [PMID 32877691]; TBRG4 (BioGRID) [PMID 32877691]; TCF3 (BioGRID) [PMID 22354994]; TFAM (IntAct/BioGRID) [PMID 22453275, 32877691]; TFB1M (IntAct) [PMID 28892042]; TGFBR2 (BioGRID) [PMID 28443643]; TMPRSS4 (BioGRID) [PMID 34709727]; TOR1A (IntAct) [PMID 32814053]; TP63 (IntAct) [PMID 12692135]; TRAP1 (BioGRID) [PMID 34079125]; TRIM67 (BioGRID) [PMID 36215168]; TRMT61B (IntAct/BioGRID) [PMID 29568061]; TRUB2 (BioGRID) [PMID 32877691].
ERAL1 interacts with TSFM (BioGRID) [PMID 32877691]; TSHR (BioGRID) [PMID 33961781]; TUFM (BioGRID) [PMID 32877691]; VWA8 (BioGRID) [PMID 32877691]; XRCC3 (IntAct/BioGRID) [PMID 26496610]; YARS2 (IntAct/BioGRID) [PMID 28892042, 33961781]; YBX1 (IntAct) [PMID 28892042]; ZC3H3 (BioGRID) [PMID 26186194, 33961781]; ZFYVE1 (BioGRID) [PMID 33499712]; ZNF574 (BioGRID) [PMID 33961781]; ZRANB1 (BioGRID) [PMID 33853758, 35944360].